# cellular response to copper ion

Organism: Homo sapiens
Source: Harmonizome dataset GO Biological Process Annotations 2025
Set type: biological process
Association: gene-biological process associations from curated gene annotations
Measurement: association by literature curation

Any process that results in a change in state or activity of a cell (in terms of movement, secretion, enzyme production, gene expression, etc.) as a result of a copper ion stimulus. (Gene Ontology, GO_0071280)

Genes (18):
- AQP2 (aquaporin 2)
- DAXX (death domain associated protein)
- HSF1 (heat shock transcription factor 1)
- MINDY4 (MINDY lysine 48 deubiquitinase 4)
- MT1A (metallothionein 1A)
- MT1B (metallothionein 1B)
- MT1E (metallothionein 1E)
- MT1F (metallothionein 1F)
- MT1G (metallothionein 1G)
- MT1H (metallothionein 1H)
- MT1HL1 (metallothionein 1H like 1)
- MT1M (metallothionein 1M)
- MT1X (metallothionein 1X)
- MT2A (metallothionein 2A)
- MT3 (metallothionein 3)
- MT4 (metallothionein 4)
- PRNP (prion protein (Kanno blood group))
- SNCA (synuclein alpha)

Link: http://amigo.geneontology.org/amigo/term/GO:0071280
